negative regulation of cortisol biosynthetic process (GO:2000065)
Mus musculus, miEAA, GO Annotations indirect mature

microRNAs (12):
- mmu-miR-129-5p
- mmu-miR-1897-5p
- mmu-miR-20a-5p
- mmu-miR-223-3p
- mmu-miR-27a-3p
- mmu-miR-324-3p
- mmu-miR-362-5p
- mmu-miR-378b
- mmu-miR-501-5p
- mmu-miR-541-5p
- mmu-miR-687
- mmu-miR-9-5p
